microRNA set: focal adhesion (GO:0005925)
Species: Rattus norvegicus
Database: miEAA, GO Annotations indirect mature

microRNAs (13):
rno-miR-195-5p rno-miR-124-3p rno-miR-25-3p rno-miR-134-5p rno-miR-29b-3p rno-miR-214-3p rno-miR-290 rno-miR-378a-3p rno-miR-29a-3p rno-miR-16-5p rno-miR-92b-3p rno-miR-15b-5p rno-miR-29c-3p
